# cerebral cavernous malformation 3

Organism: Mus musculus
Source: Alliance of Genome Resources disease annotations
Evidence codes: IEA electronic annotation; TAS traceable author statement

A cerebral cavernous malformation that has material basis in mutation in the PDCD10 gene on chromosome 3q26.1.

Associated genes (1):
- Pdcd10 (programmed cell death 10): implicated via orthology, IEA based on PDCD10 (Hsa) | implicated, TAS (Pdcd10<tm1Wami>) PMID:21321212; TAS PMID:21490399

Identifier: DOID:0060671
Synonyms: CCM3; cerebral cavernous malformations 3; PDCD10-related disorder
Parent terms: is a autosomal dominant disease; is a intellectual disability; is a Familial Cerebral Cavernous Malformation; is a Micrognathism
